Transcription factor: ARID3A (AT-rich interaction domain 3A)
Species: Homo sapiens
Database: ChEA3 tissue library, endocrine glands
Content: genes co-expressed with the factor in samples of this tissue

Co-expressed genes (300):
SIX3, SCIN, NEUROD2, MSR1, MED19, KCNJ3, LCMT2, HS3ST1, NMD3, DCD, ZNF333, LRRC69, PRRT2, PTGR3, RP11-628J14.1, PPM1N, NEUROD1, DAAM1, KLLN, GPM6A, NKX3-1, DNMT3A, INPP5F, CLDN11, PDGFA,
MRPS23, AC006509.7, ME2, METTL2A, SLC60A2P1, PLAG1, SOX11, NOVA1, DPP6, RNF152, LPAR4, RP11-93O17.2, PLEKHA3, LRTM1, PPM1K, SCYL3, ZNF688, UBE2D4, PHACTR1, ZNF280B, RPSAP48, CARMIL1, FANCD2, PGBD4, HEPACAM,
NPM1P40, ZNG1E, RP11-113I24.1, CACNA1A, CTD-2521M24.4, CDIN1, SHH, GFOD1, B3GNT7, SHOX, CRB1, USP27X, SLC24A2, NABP1, RP11-154D6.2, MIXL1, ZNF302, MIX23, TNFSF13B, NCALD, SCLY, PCDHB1, RP11-179A10.2, ZC3H8, USP8,
MTHFD2P1, C5orf63, ANKS1B, SLC13A5, PAN3, ZNF26, C16orf54, APOBEC3D, SEZ6, ZNF3, BTN3A2, PAQR8, DCUN1D3, SENP5, TIMM50, BMPR1B, GMFB, CRIPT, RAB12, ANKRD1, GABRA3, MORC2, MAST3, FAM124A, FAM76A,
RP11-354K4.1, SLC25A48, GABBR2, RHOXF2B, PCDHGA10, HINFP, HNRNPA1P54, ERCC4, AC004953.1, RPS6KA6, MTND4LP30, AMER2, EFR3B, MYO15A, CCNI2, RASGEF1B, RPGRIP1, DACT3, SLITRK5, NTNG1, ZNF419, MARVELD2, UBE2N, RP5-928E24.4, BTBD9,
TTC39C, XPNPEP3, AC010468.3, RP11-617O8.1, RP11-569H17.1, OR5BN2P, RP11-493E3.2, MARK2P10, CYCSP44, MTCO3P4, RP11-348M3.6, RP11-485B17.12, RP11-75N20.2, RP11-796L2.1, OR4C11, RP11-157E21.2, RP1-202I21.3, HMGN1P32, LLNLF-191E4.2, MTND2P25, LLPHP1, AC236040.1, OR5AS1, OR4A42P, RP11-441A11.1,
OR2G2, RP4-800O15.3, AC004987.10, RARRES2P8, OR4C48P, HPRT1P3, RP11-315O8.1, RP11-529A4.16, KRTAP4-5, RP11-113D6.9, MTND6P17, RP11-1267H10.1, OR4C2P, PCNPP2, MTCO3P1, OR52E3P, MTND1P33, RP11-12D5.6, OR7A11P, AC098817.5, RP11-598F17.2, UBE2V1P4, OR4A13P, NEK5, RP1-203C2.2,
RP11-313I2.8, FAM90A6P, KRTAP9-8, MED28P5, MED6P1, OR8H1, RP11-291O7.1, SOCS2P1, TP53TG3HP, RP11-421N10.1, CTC-661I16.2, BNIP3P2, CTD-2345H1.1, MRPS16P1, AC005609.2, DEFB108D, OR5AC2, PAXBP1P1, PGAM1P13, RCC2P2, RP1-300I2.3, RP11-167H9.1, RP11-350G8.4, RP11-402G3.6, RP11-402P6.6,
RP11-432M8.14, RP13-34L8.7, RP13-359K18.1, SLC2A13P1, FTLP18, XXBAC-B33L19.10, GS1-466O4.2, OR51H2P, RP11-108M12.2, MTND1P30, RP11-101E5.2, RP11-20E23.1, RP11-266I3.8, RP11-5P18.3, RP11-149P14.1, RP11-505K1.1, RP11-180I4.1, KRTAP19-4, OR4C50P, HNRNPDLP3, GU182343.1, LRRC34P2, NDUFS5P6, RP11-432M8.10, RP11-662I13.1,
RP4-657M3.2, KRTAP15-1, BECN1P2, RP11-782E2.2, OR4S1, RP11-630H24.4, OR10AG1, OR51F1, RP11-775E10.1, MTND6P8, BRWD1P1, ELK1P1, HMGB1P32, MTND1P26, OR5M9, OR5L2, RP4-639J15.2, RP3-437C15.2, EMP2, OR4X1, RP11-303G3.10, RP11-468N14.10, AC114814.2, CNN2P11, HAUS8P1,
OR7G15P, OR8K4P, RP11-1360M22.10, RP11-162D9.1, RP11-515C16.7, RP11-593F5.1, SRD5A1P1, SSX19P, DRAXINP1, IGLVIV-53, IGLVIV-66-1, RP1-21P18.1, OR6C71P, HNRNPRP2, KRTAP19-2, OR4R3P, RP11-144A16.5, RP11-163O19.1, RP11-29A2.1, RP13-146A14.1, UBTFL10, CTD-2011G17.1, RP3-364H10.1, TRIM60P16, RP11-280K24.6,
MSRB1P1, RP11-286H14.2, RPS21P8, AGGF1P9, RP11-43A1.1, KRTAP13-1, RP11-1037D22.1, OR4Q2, RP11-346K17.3, RP11-48L13.1, MTND4P18, RP1-50A13.1, RP1-43O17.1, OR8J1, SSU72L3, RP11-134C1.1, OR3B1P, RP4-591B8.3, RP11-12P19.2, ABC9-43961700F1.1, CTB-147N14.7, FXYD6P3, OPN1MW2, OR6C64P, RP11-143E21.1
